CCNI2 (Homo sapiens): relations recorded in curated interaction databases

CCNI2 interacts with CDK5 (IntAct/BioGRID) [PMID 26186194, 28514442, 33961781]; HSPA1A (BioGRID) [PMID 26186194]; HSPA1B (BioGRID) [PMID 26186194]; HSPA1L (BioGRID) [PMID 26186194]; HSPA6 (BioGRID) [PMID 26186194]; HSPA7 (BioGRID) [PMID 26186194]; HSPA8 (IntAct/BioGRID) [PMID 26186194, 28514442, 33961781]; LARP1B (IntAct/BioGRID) [PMID 26186194, 28514442, 33961781].